fatty acid beta-oxidation using acyl-CoA oxidase
Sus scrofa, Gene Ontology annotations

A fatty acid beta-oxidation pathway in which the initial step, which converts an acyl-CoA to a trans-2-enoyl-CoA, is catalyzed by acyl-CoA oxidase; the electrons removed by oxidation pass directly to oxygen and produce hydrogen peroxide, which is cleaved by peroxisomal catalases. Fatty acid beta-oxidation begins with the addition of coenzyme A to a fatty acid, and ends when only two or three carbons remain (as acetyl-CoA or propionyl-CoA respectively).

Identifier: GO:0033540
Parent terms: is a fatty acid beta-oxidation
Aspect: biological process
Evidence codes: IBA biological aspect of ancestor; IEA electronic annotation

Genes annotated directly (6):
- ACOX1 (acyl-CoA oxidase 1): involved in, IEA; IBA
- ACOX2 (acyl-CoA oxidase 2): involved in, IBA; IEA
- ACOX3 (acyl-CoA oxidase 3, pristanoyl): involved in, IEA
- ACOXL (acyl-CoA oxidase like): involved in, IBA
- EHHADH (enoyl-CoA hydratase and 3-hydroxyacyl CoA dehydrogenase): involved in, IEA
- HSD17B4 (hydroxysteroid 17-beta dehydrogenase 4): involved in, IEA
